microRNA set: negative regulation of wound healing spreading of epidermal cells
Species: Homo sapiens
Database: miEAA, miRPathDB GO Biological process mature

microRNAs (4):
- hsa-miR-21-3p
- hsa-miR-152-3p
- hsa-miR-29c-3p
- hsa-miR-376a-5p
